Phenotype: embryonic/larval dorsal tracheal branch 7
Species: Drosophila melanogaster
Database: FlyBase phenotype annotations (phenotypic class, or the anatomical structure affected)
Description: Any embryonic/larval dorsal tracheal branch (FBbt:00000265) that is part of some tracheal metamere 7 (FBbt:00005032).
Identifier: FBbt:00000272
Synonyms: DB7
Parent terms: is a embryonic/larval dorsal tracheal branch; part of tracheal metamere 7

Genes whose perturbation gives this phenotype (3):
- esg (escargot): esg<35Ce-3> PMID:8951068; esg<G66> PMID:8951068; esg<35Ce-1> PMID:8951068
- tkv (thickveins): tkv<8> (embryonic stage) PMID:7720555
- crp (cropped): crp<DN.UAS> PMID:25888431
